cotyledon
Homo sapiens, Harmonizome dataset TISSUES Text-mining Tissue Protein Expression Evidence Scores

A seed leaf; the first leaf formed in a seed. (BRENDA Tissue and Enzyme Source Ontology, BTO_0000300)

Set type: tissue
Association: protein-tissue associations from automated text-mining of biomedical literature
Measurement: association by text-mining

Genes (356):
HAO2 HAO1 GUSB MDH2 MDH1 CAT GLUL PCK2 PAPSS1 LGMN PCK1 MANBA DECR1 MGAM ADH1A SS18L1 ZDHHC22 LPCAT3 LOX CCNK ACAA1 ENGASE SPTBN1 RBM27 OLAH
PTPRM ACAT1 LAP3 IDH2 POLR3B ACP3 NDUFAB1 ASIC5 SOD2 ARG2 NOTUM SCP2 RPP14 AOX1 PPOX EIF3M ABI3 RNASEH2A AXIN2 MVK ASNS CACNB4 PYGB PYGL CLEC17A
PYGM CSTL1 ADH4 ASPRV1 PITPNM1 ALB UGP2 CHPT1 GCOM1 PIGG NOC2L ACAT2 PIF1 GPT2 DET1 WFDC5 NAA15 CSN1S1 ACAA2 DGAT2L6 PFKM ACSS2 PLD3 CEPT1 WFDC12
GSR FH PELO BCL2L13 GLA TIMM17A WNT10A ARG1 MRS2 GLUD1 ENTPD8 SNRPA1 PNPT1 NEGR1 GRID1 BFSP2 DDB1 NGLY1 YME1L1 KIR2DL3 DNPH1 ZNF354B IFT80 HPSE2 OXCT2
NAPRT HMGA1 GPT HEXD ENTPD3 LSM4 MED25 ADH1B CDIPT KIR2DL1 RPL27 PTGS1 GPI GLDC ENTPD4 KLK15 CDSN TRIM9 SLC5A4 DGAT1 GLUD2 RPS3A RPL27A NPDC1 PHGDH
KIN CS NPTXR CHAF1A CASD1 MPG YWHAB RNF6 NDC1 RAB28 MTERF1 ATP5PO SDHB TXN RPS8 GCNT4 UMPS AHCYL2 RAB17 NADK GLRX PMVK LDHAL6B HMGB2 PKLR
DLEC1 ISYNA1 SMOC2 LGALS4 OPA3 STPG1 PGF OAT AGPS YKT6 PSPC1 ME2 TPI1 PPA1 CHURC1 ENTPD1 FOXL2 GCNT1 AKAP3 FAT2 PKM PURA LRBA GCNT2 ME1
XDH MYB MGAT4C COX5B AHCYL1 SLK CSH1 OTC PGD VARS1 FBP1 CSH2 LDHAL6A ARHGAP4 PFKFB1 LMAN1 ACO2 MAN1B1 GLB1 NLRX1 TDP1 ME3 LATS1 NUDC NMT1
GOT1L1 CTRB2 ENO1 GAPDH PRSS58 SERPINB6 DNAH8 NACA SULT4A1 CTRB1 UGT8 PTGDR UROD HK1 AKAP5 QPRT MNX1 LGALS1 SLC25A1 HSPA4 RPS2 IDH1 CYP19A1 UQCRFS1 OLR1
SERPINA4 AHCY NSL1 ACKR1 ATP6V0A1 MAGEE1 CTSB PRODH GANAB FADS2 RPS14 PPP1R17 FTL TFAP2C PRDX6 BEAN1 FTH1 PSMA2 HMGCR SIAE CST4 PSPH DNAJB6 ATP11A PTGS2
EMG1 DHPS KDELR1 MKKS SLC43A2 HPGD PLEC PATE1 STAR TRIM37 PRCP PREP HADHB NALF2 TFAP2A PPAT NXN CDT1 OXTR NTSR1 LRG1 LDHB HSD3B1 MVD SPX
DDX47 FECH LAX1 ATAD2 LDHC SLN PHLPP1 FAU ADH7 SLC45A2 TACSTD2 HLA-G NUP214 ALDOC CYTH1 ZKSCAN7 UPRT BHLHE41 GANC ALDOB GAA CALM3 CALM2 CALM1 HMGCS1
PDE7A BCL2A1 NMU FUS ARHGEF16 RNASE1 IDH3G SMAD4 TMBIM4 P4HB HMGCS2 KLK10 ASCL2 HAND1 AGO1 ATP6AP1 UCK1 TIPARP UCKL1 BOLL OXCT1 INPP5A KNL1 PFN1 NPSR1
IDH3A MRPL58 AMY1B AMY1C AMY1A BTNL2 NME3 NME4 DAD1 POLI NOTCH1 MAEA GSS PHB2 DSPP NME2 H4C12 H4C4 H4C15 H4C5 H4C14 H4C6 H4C2 H4C11 H4C9
H4C8 H4C3 H4C1 H4C13 H4C16 SCGB1A1
